Relations of Homo sapiens TWNK in curated interaction databases, through Pathway Commons

TWNK interacts with AARS2 (BioGRID) [PMID 34079125]; ACAD9 (BioGRID) [PMID 32877691]; ACTL8 (IntAct/BioGRID) [PMID 26496610]; AKTIP (IntAct/BioGRID/HPRD) [PMID 16169070]; APOBEC3C (BioGRID) [PMID 33961781]; ARHGEF40 (IntAct) [PMID 32203420]; ARPC5L (IntAct/BioGRID) [PMID 26496610]; AUH (BioGRID) [PMID 32877691]; B4GALT7 (IntAct/BioGRID) [PMID 26496610]; BMI1 (BioGRID) [PMID 24457600]; BTF3 (BioGRID) [PMID 33644029]; C1QBP (BioGRID) [PMID 32877691]; C1QTNF8 (BioGRID) [PMID 33961781]; CBX6 (BioGRID) [PMID 33961781]; CDX1 (IntAct/BioGRID) [PMID 28514442, 33961781]; CHCHD1 (BioGRID) [PMID 32877691]; CHD9 (IntAct/BioGRID) [PMID 26496610]; CKAP2 (BioGRID) [PMID 35271311]; CLEC11A (BioGRID) [PMID 33961781]; CLPP (BioGRID) [PMID 32628020]; CLTA (IntAct/BioGRID) [PMID 26496610]; COX8A (BioGRID) [PMID 34079125]; CPOX (BioGRID) [PMID 26344197]; CS (BioGRID) [PMID 32877691, 34079125]; DCAF8 (BioGRID) [PMID 26496610].
TWNK interacts with DNAJC19 (BioGRID) [PMID 33957083]; DOT1L (BioGRID) [PMID 35850772]; EN1 (IntAct/BioGRID) [PMID 35140242]; EPB41L5 (IntAct/BioGRID) [PMID 26496610]; ESR1 (IntAct/BioGRID) [PMID 31527615]; ESR2 (BioGRID) [PMID 29509190]; EXD2 (BioGRID) [PMID 32877691]; FAM120A (BioGRID) [PMID 33961781]; FOXP1 (IntAct/BioGRID) [PMID 25609649]; GATD3 (BioGRID) [PMID 32877691]; GFM1 (BioGRID) [PMID 32877691]; GFM2 (BioGRID) [PMID 32877691]; GOLGA8A (BioGRID) [PMID 33961781]; GRHL1 (IntAct) [PMID 35013237]; HEXIM1 (IntAct/BioGRID) [PMID 26186194, 28514442, 29845934, 33961781]; HINT2 (BioGRID) [PMID 32877691]; HMGB1 (IntAct/BioGRID) [PMID 29721183]; HNRNPC (BioGRID) [PMID 33961781]; HSCB (BioGRID) [PMID 33957083]; IMMP2L (IntAct/BioGRID) [PMID 31617661]; KCTD13 (BioGRID) [PMID 33961781]; KLF16 (IntAct/BioGRID) [PMID 35140242]; LGALS3BP (IntAct/BioGRID) [PMID 28514442, 33961781]; LRPPRC (BioGRID) [PMID 32877691]; LYSMD2 (IntAct/BioGRID) [PMID 26496610].
TWNK interacts with MAP4 (BioGRID) [PMID 35271311]; MAP7 (BioGRID) [PMID 33961781]; MDH2 (BioGRID) [PMID 32877691]; MECP2 (IntAct/BioGRID) [PMID 28514442, 33961781]; MEN1 (BioGRID) [PMID 35850772]; METTL15 (BioGRID) [PMID 32877691]; METTL17 (BioGRID) [PMID 32877691]; MRPL11 (BioGRID) [PMID 32877691]; MRPL58 (IntAct/BioGRID) [PMID 20186120, 32877691]; MRPS12 (BioGRID) [PMID 32877691]; MRPS26 (BioGRID) [PMID 32877691]; MRRF (BioGRID) [PMID 32877691]; MTERF3 (BioGRID) [PMID 32877691]; MTFMT (BioGRID) [PMID 32877691]; MTG2 (BioGRID) [PMID 32877691]; MTIF2 (BioGRID) [PMID 32877691]; MTIF3 (BioGRID) [PMID 32877691]; MTRES1 (BioGRID) [PMID 32877691]; MTRF1 (BioGRID) [PMID 32877691]; MTRF1L (BioGRID) [PMID 32877691]; MTRFR (BioGRID) [PMID 32877691]; MZF1 (BioGRID) [PMID 33961781]; NCOA5 (IntAct/BioGRID) [PMID 26496610]; NGRN (BioGRID) [PMID 32877691]; PABPC5 (BioGRID) [PMID 33961781].
TWNK interacts with PAX5 (BioGRID) [PMID 25609649]; PDHA1 (BioGRID) [PMID 34079125]; PHLDB2 (IntAct/BioGRID) [PMID 26496610]; PMPCA (BioGRID) [PMID 32877691]; PMPCB (BioGRID) [PMID 32877691]; PNMA2 (BioGRID) [PMID 33961781]; PRC1 (BioGRID) [PMID 31586073]; PRIMPOL (IntAct/BioGRID) [PMID 28514442, 33961781]; PYHIN1 (IntAct/BioGRID) [PMID 25665578, 28077445]; RAD9A (IntAct/BioGRID) [PMID 26496610]; RB1CC1 (BioGRID) [PMID 34226595]; RBMX (IntAct/BioGRID) [PMID 26186194, 28514442, 33961781]; RHOG (BioGRID) [PMID 31871319]; RPL13 (BioGRID) [PMID 33961781]; RPL4 (BioGRID) [PMID 33961781]; RPUSD4 (BioGRID) [PMID 32877691]; RYBP (IntAct) [PMID 34316702]; SHISA3 (BioGRID) [PMID 33961781]; SMAD9 (IntAct/BioGRID/HPRD) [PMID 15231748]; SNAI1 (BioGRID) [PMID 29331416]; SOX2 (IntAct/BioGRID) [PMID 34732716, 35140242]; SP1 (IntAct/BioGRID) [PMID 35140242]; SPECC1L (IntAct/BioGRID) [PMID 26496610]; SQSTM1 (IntAct/BioGRID) [PMID 20562859]; SRPK2 (BioGRID) [PMID 33961781].
TWNK interacts with SRSF6 (BioGRID) [PMID 33961781]; SRSF7 (BioGRID) [PMID 33961781]; SSBP1 (BioGRID) [PMID 32877691]; SUMO2 (IntAct) [PMID 16169070]; TACO1 (BioGRID) [PMID 32877691]; TBRG4 (BioGRID) [PMID 32877691]; TEFM (BioGRID) [PMID 32877691]; TFAM (BioGRID) [PMID 32877691]; TLX1 (IntAct/BioGRID) [PMID 35140242]; TOP3B (BioGRID) [PMID 35748872]; TP53 (IntAct) [PMID 22653443]; TPM1 (IntAct/BioGRID) [PMID 26496610]; TRA2A (IntAct/BioGRID) [PMID 26186194, 28514442, 33961781]; TRIM27 (IntAct/BioGRID) [PMID 26496610]; TRUB2 (BioGRID) [PMID 32877691]; TSFM (BioGRID) [PMID 32877691]; TUFM (BioGRID) [PMID 32877691]; VWA8 (BioGRID) [PMID 32877691]; XPA (BioGRID) [PMID 33961781]; YWHAH (IntAct/BioGRID) [PMID 26496610]; ZBTB1 (BioGRID) [PMID 24657165]; ZC3H18 (IntAct/BioGRID) [PMID 28514442, 33961781]; ZNF169 (IntAct/BioGRID) [PMID 28514442, 33961781]; ZNF263 (IntAct/BioGRID) [PMID 28514442, 33961781]; ZNF467 (BioGRID) [PMID 33961781].
TWNK interacts with ZNF524 (BioGRID) [PMID 33961781].